# histamine catabolic process

Organism: Sus scrofa
Source: Gene Ontology annotations
Aspect: biological process
Evidence codes: IEA electronic annotation

The chemical reactions and pathways resulting in the breakdown of histamine, a physiologically active amine, found in plant and animal tissue and released from mast cells as part of an allergic reaction in humans.

Genes annotated directly (1):
- HNMT (histamine N-methyltransferase): involved in, IEA

Identifier: GO:0001695
Synonyms: histamine breakdown; histamine catabolism; histamine degradation
Parent terms: is a histamine metabolic process; is a biogenic amine catabolic process; is a imidazole-containing compound catabolic process
